Organism: Saccharomyces cerevisiae S288C
Source: Gene Ontology annotations
Aspect: molecular function
Evidence codes: IEA electronic annotation

Genes annotated directly (1):
- JHD1: enables, IEA

GO term: histone H3K36me/H3K36me2 demethylase activity
Catalysis of the removal of a methyl group from a di- or a monomethyl-lysine residue at position 36 of the histone H3 protein. This is a dioxygenase reaction that is dependent on Fe(II) and 2-oxoglutarate.
Identifier: GO:0140680
Synonyms: histone H3-di/monomethyl-lysine-36 demethylase activity
Parent terms: is a histone H3K36 demethylase activity
